Organism: Homo sapiens
Source: DSigDB
Evidence: approved drug, ChEMBL activity

Targets (1):
- EHMT2 (euchromatic histone lysine methyltransferase 2): Potency 6309.6 nM

Compound: ADEFOVIR DIPIVOXIL
